Gene list: slc22a11
Organism: Homo sapiens
Source: Harmonizome dataset GeneRIF Biological Term Annotations
Set type: biological term
Association: gene-biological term associations from literature-supported statements describing functions of genes
Measurement: association by literature curation
solute carrier family 22 (organic anion/urate transporter), member 11. The protein encoded by this gene is involved in the sodium-independent transport and excretion of organic anions, some of which are potentially toxic. The encoded protein is an integral membrane protein and is found mainly in the kidney and in the placenta, where it may act to prevent potentially harmful organic anions from reaching the fetus. Alternative splicing results in multiple transcript variants. [provided by RefSeq, Apr 2015] (NCBI Entrez Gene Database, 55867)

Genes (2):
- SLC22A11 (solute carrier family 22 member 11)
- SLC2A9 (solute carrier family 2 member 9)
